GO term: mesenchymal cell apoptotic process
Species: Mus musculus
Database: Gene Ontology annotations
Description: Any apoptotic process in a mesenchymal cell. A mesenchymal cell is a loosely associated cell that is part of the connective tissue in an organism. Mesenchymal cells give rise to more mature connective tissue cell types.
Identifier: GO:0097152
Parent terms: is a apoptotic process
Aspect: biological process
Evidence codes: IMP mutant phenotype

Genes annotated directly (3):
- Ednra (endothelin receptor type A): involved in, IMP PMID:17294360
- Etv6 (ets variant 6): acts upstream of or within, IMP PMID:9250681
- Tbx1 (T-box 1): involved in, IMP PMID:18231833
